Organism: Homo sapiens
Source: miEAA, miRTarBase mature

microRNAs (3):
- hsa-miR-21-5p
- hsa-miR-638
- hsa-miR-182-5p

microRNA set: PLD1
